Set: PMC5838208-12539 2018 285 MOESM2 ESM.xlsx-Body regions-Up Methylated Body Regions
Species: Homo sapiens
Database: Enrichr library Rummagene signatures
Study: PMC5838208
Set type: gene sets mined from supplementary tables of open-access papers
Resource: https://rummagene.com/

Labelled up (490):
CLTRN, OR2A12, DMRTA1, SLFN11, SPRR2D, BCKDK, GATA2, TMPPE, OR5H1, TAS2R4, OR4C16, PF4, SOD3, TAS2R43, ACAP1, KIF27, F2RL1, OR2T8, ZNF45, PENK, LRRC18, SULT4A1, TEK, TAC1, PLSCR4,
KRTCAP3, PCDHA13, TCHHL1, MRPL42, SLITRK2, NOL4, OR52I1, FBLL1, LRRTM2, LRRC42, PCDHA2, HOOK1, OR2T12, MTCH1, COX6A2, ABCC10, ZNF99, CTXN3, TSSK6, VN1R17P, DSPP, AVPR1B, PCDHB3, FOXD4L6, PTCHD3,
MELK, NEFM, GPR75, OR4L1, PF4V1, DPYS, SPDYE4, SLFN14, INSYN2B, KRTAP10-4, SLC25A2, HBB, CFAP91, PDZK1P1, KIR2DS2, GPR52, PRB1, H2BC26, ST8SIA3, PCDHA9, PTH, FAM24A, CHRM2, PRR23B, LRRTM1,
NPNT, SLC18A3, SLC25A52, UTS2, OR4M1, FAM216B, TIMM10, PRH2, MFSD6L, PCDHGA1, CHRNA9, ANO5, B4GALNT2, PCDHB10, RIPPLY1, WIPF2, MRPL39, CBLN4, CATSPERQ, DMRTC1B, CCDC91, S1PR3, SLC38A4, SLFN13, CASP12,
H2BC13, CYP7A1, FERD3L, ZYG11A, UGT3A2, UCN, TAS2R36, LIPF, RGSL1, PRR23C, OR52E6, SESTD1, VPS54, CDKL2, KRTAP19-5, HBD, PPIG, FOXD4, GDF1, SLC15A5, NAT2, OR8U1, BCL2L2, KIR3DS1, CD52,
ZNF880, ZNF382, DSC3, MARCHF11, C1D, ZMAT1, EPHA5, NCF1B, OR5K1, PCDHB15, PDZK1, FZD1, LCTL, G0S2, ACOT6, SOX17, C1QTNF9, KRABD5, KIR2DS5, GSDMC, PBRM1, KRTAP10-12, CHRND, ZNF91, TAS2R46,
MOXD1, PRH1, HOXD12, SRY, KRTAP10-3, UGT3A1, POU4F2, PCDHB2, KRTAP10-8, PRB2, MS4A2, KRTAP10-9, MPZL2, CYP4X1, RLN1, NKAPL, NCF1C, KRTAP10-1, FOXE3, PFN3, PRB3, TMEM86B, ST13P5, CARTPT, ST13P4,
CHRM1, CD164L2, OR52A5, S100A1, ZFP2, TLL1, CCR5, SPRR2F, DDX43, PCDHA4, CCDC68, OR4M2B, BTBD3, KRTAP19-3, ADGRL4, SPRR2E, EYA2, SLC6A15, KRTAP10-11, POU3F4, TAS2R19, PPP1R1B, TAS2R50, TAS2R45, CEACAM18,
LRATD1, TAS2R3, ZNF722, PCM1, VN1R5, OXT, KLRC1, ST13, FOXD4L3, CRB3, STK33, NT5C1B-RDH14, GPR25, CRHBP, SOX11, CIART, OR11H4, KIR3DL1, CYP3A5, KIR2DS3, MS4A14, RLN2, NRBP1, CIZ1, XCL2,
CFAP141, CCDC81, SPINK1, PCDHA8, NCOA1, NEUROG3, MST1L, SNCG, FAXDC2, ZNF729, CXADR, TCEANC2, FOXD4L1, KIR2DL1, NAT1, MS4A5, KRTAP19-6, SLC17A3, F8A2, PCDHA11, HTRA4, DDX25, TTLL13, OR4M2, FCER1A,
NPY2R, PPIP5K1, OR11L1, NT5C1B, FASTKD3, OR5H8, EPS8L3, PCDHB4, PCDHA7, GPR6, FZD2, STRBP, FAM217A, SPRR2B, ZNF208, PCDHB9, ADNP2, SST, GPR15, EPHX2, OR52I2, PRR23A, GLP2R, F8A3, OR52K1,
KIR3DP1, OR5K2, SUCNR1, KIR2DL5A, AKAP14, IRX2, GPR21, ZNF735, ADIPOQ, XCL1, AGAP2, SPATA1, CCL7, ANKRD1, OR1S2, CHRM4, GRIA2, F8A1, SLC25A51, RGN, KLHDC8B, ZNF274, SOCS2, FABP1, RNF214,
HIC1, PCDHB11, TMPRSS12, OR6K2, PRB4, PCDHB6, ENPP5, KIR3DL2, CLDN20, AP1S2, NAT8B, GEMIN7, KIR2DS1, ALDOB, AJM1, SPRR1A, TACR3, CTXN2, DEFB124, KIR2DL5B, SLC5A7, ZNF107, SOX1, H2BC1, OR6C1,
SOWAHA, OR5AC1, PHYHIPL, HSD11B1, REP15, MRRF, OR5H2, SERPINB7, ZNF575, EDNRA, ANKUB1, TNP1, LCE6A, TAS2R33, HOXC4, FCGR2C, GJA10, PSMA8, MYCT1, FGD4, FAM174C, OR14A16, KLF17, DNALI1, WDR54,
ZNF506, FAM24B, URAD, KCNJ3, PCDHA3, NAP1L1, PCDHA10, DOLK, CFH, LIPI, HLF, SYT10, EQTN, SH3YL1, PCDHA5, OR1S1, PTGR1, FOXG1, CYP3A43, SSTR1, KRTAP10-5, HPX, MYO1G, SCG3, XPO7,
STON1, KIR2DL4, ZNF679, CEP250, PCDHAC2, ZPBP2, FOXD4L5, SOX9, FLACC1, KIR2DP1, TAS2R30, NHLRC1, IHO1, NCF1, GBX2, KRTAP19-1, C5, KRTAP10-2, XPOT, SPRR2A, PCDHB8, TAS2R14, RAB42, KLRC4, KIR3DL3,
USP50, HENMT1, OR52E8, ANAPC16, SLC16A7, FCGR2B, OR52K2, PECR, OR14L1, DHX32, KIR2DS4, OR5H15, PCDHB5, SERPINB2, KRTAP10-10, FOXD4L4, NAB1, FANCD2OS, PCDHB7, NAT8, CD40LG, GRP, INPP5F, MST1, OR2T33,
C1QTNF9B, KRTAP10-6, ASXL3, KIR2DL2, DRD4, UIMC1, OR4K15, PKIG, PCDHA6, OR6K3, CATSPERT, DDX6, PCDHB13, TAS2R31, PARP6, TP53, TRADD, FCGR2A, GDPD4, SOX10, PTGDR2, OR4N5, SKIC8, LEFTY1, HEATR9,
PPP1R3G, MGAT4C, RDX, CCL19, SPRR2G, KCNJ1, SMCO4, HSPA2, GSX1, OR7A2P, NRK, ZFP37, MAP4K2, PCDHB12, KIR2DL3, TRIM7, OR5D18, GPHB5, OR11H6, B4GALT4, PRLHR, ZNF486, TAS2R20, PXYLP1, CILK1,
OR8U9, BFAR, GPR149, ADGRF1, DCLRE1A, DRD5, KCNA4, ZNF112, PLA2G4D, MOG, LHFPL4, STON1-GTF2A1L, HTR1B, OR4C12, DMRTC1
